# midbody (GO:0030496)

Organism: Rattus norvegicus
Source: miEAA, GO Annotations indirect mature

microRNAs (5):
- rno-miR-130b-3p
- rno-miR-290
- rno-miR-30e-5p
- rno-miR-378a-3p
- rno-miR-378a-5p
